# MOS (MOS proto-oncogene, serine/threonine kinase)

Organism: Homo sapiens
Source: KEA3, PhosphoNetworks.rawKSI library
Content: substrates found on protein microarrays (PhosphoNetworks)

Substrates (101):
SSBP3 MAGEA12 PGM1 CRY1 RCHY1 BFAR EIF4H LUZP1 KLHL25 VAMP4 TERF2IP PRDX5 MAGEB6 RXRG TSC22D4 ACTL6B ZYX CSRP3 CD99L2 MLX SSX4 CEP43 PRKACB TDP2 MATR3
RO60 PPP1R13L TAF6 MYRF SFMBT1 ZDHHC12 RIPK3 CSAG2 CAMKK1 NOL3 CNOT6 RAD51 NELFB MAPK12 LAS1L CCDC40 DYNC1I1 ASAP3 TRIM24 STK16 EP400 BMX ETV7 TFAM DDX42
LDOC1 MBNL3 ZBTB44 CPSF3 SSX2 HCLS1 STK26 POLD2 ZSCAN20 PINX1 HIRIP3 CTTN FOXN3 DDX39A CSRP1 FGR RPA2 ANKS1A BCL3 LINC00471 PPP2R1B OLIG3 ZCCHC8 ERF MIS18BP1
CHEK2 RELL2 GATA3 CHGB LZTFL1 RNF41 LIG1 ABI2 MEIS2 RPS6KA2 AKAP8 PLK1 MAPK1 R3HDM2 MXD1 KHDRBS2 POLE3 GPIHBP1 THOC1 VAMP3 RBM17 MAGEA9 ZBTB18 RBBP5 PBX2
CLK3
